sphingosine-1-phosphate phosphatase activity
Caenorhabditis elegans, Gene Ontology annotations

Catalysis of the reaction: sphingosine 1-phosphate + H2O = sphingosine + phosphate.

Identifier: GO:0042392
Synonyms: sphingosine-1-phosphate phosphohydrolase activity; SPP phosphatase activity; SPPase activity
Parent terms: is a lipid phosphatase activity
Aspect: molecular function
Evidence codes: IBA biological aspect of ancestor

Genes annotated directly (1):
- T13C5.6 (Phosphatidic acid phosphatase type 2/haloperoxidase domain-containing protein): enables, IBA
